# pindolol

Organism: Homo sapiens
Source: DSigDB
Evidence: PubChem bioassay activity

Targets (7):
- ABCB1 (ATP binding cassette subfamily B member 1)
- GLA (galactosidase alpha): Potency 10.0 uM
- HTR2A (5-hydroxytryptamine receptor 2A)
- NPY2R (neuropeptide Y receptor Y2)
- HTR2B (5-hydroxytryptamine receptor 2B)
- HTR1A (5-hydroxytryptamine receptor 1A)
- NPY1R (neuropeptide Y receptor Y1)
